Organism: Mus musculus
Source: miEAA, miRTarBase mature

microRNAs (2):
- mmu-miR-3087-3p
- mmu-miR-3470b

microRNA set: Dtx3l
